GO term: peptide transport
Species: Sus scrofa
Database: Gene Ontology annotations
Description: The directed movement of peptides, compounds of two or more amino acids where the alpha carboxyl group of one is bound to the alpha amino group of another, into, out of or within a cell, or between cells, by means of some agent such as a transporter or pore.
Identifier: GO:0015833
Parent terms: is a transport
Child terms with annotated genes: peptide secretion (20); oligopeptide transport (13); peptide antigen transport (1); dipeptide transmembrane transport from lysosomal lumen to cytosol (1)
Aspect: biological process
Evidence codes: IEA electronic annotation

Genes annotated directly (3):
- ABCB9 (ATP binding cassette subfamily B member 9): involved in, IEA
- TAP1 (transporter 1, ATP binding cassette subfamily B member): involved in, IEA
- TAP2 (transporter 2, ATP binding cassette subfamily B member): involved in, IEA

Further genes annotated to more specific terms (32):
MAFA, SLC30A8, GJA1, RAB3A, FSHB, ADCYAP1, PTPRN2, SNAPIN, CPLX3, CPLX1, ABCB10, FAM3B, EXOC3L1, VIP, SLC25A39, SLC15A2, SLC15A4, RAB11FIP2, MFSD1, ABCC1, MGST1, SNX19, SLC15A1, RAB1A, SLC15A3,
HNF1B, SLC25A40, EDN1, HNF1A, ABCC5, PTPRN, FSHR
